Organism: Homo sapiens
Source: Harmonizome dataset GeneRIF Biological Term Annotations
Set type: biological term
Association: gene-biological term associations from literature-supported statements describing functions of genes
Measurement: association by literature curation

Genes (65):
BDNF FOSB GRIN3B TARDBP IAPP SYNGAP1 ABL1 ACVR2B APP SOD1 ALDH1A2 NCSTN HTR1A FGFR1 LINGO1 KDR CRIPTO DLL1 CRHR1 TERT NECAB3 MECP2 NKX2-1 NR2F2 MAOA
RTN4R NPFFR2 UBB FOS SHH CYP19A1 GAL FGFR3 SLC6A4 CHAT ADCY1 RBM4 EOMES CHRNA7 CAMK1 RLN3 ACVR2A RAB5A GRIN2B GRIN3A MAPT INHBA SMN1 PRNP SOX2
NEO1 SIX3 HESX1 CREB1 LHX2 PIK3C3 NPAS3 CRH HTT NCAM1 DICER1 ACHE FGFR2 RAB7A PHOX2B

Set: forebrain
The anterior of the three primary divisions of the developing vertebrate brain or the corresponding part of the adult brain that includes especially the cerebral hemispheres, the thalamus, and the hypothalamus and that especially in higher vertebrates is the main control center for sensory and associative information processing, visceral functions, and voluntary motor functions. (BRENDA Tissue and Enzyme Source Ontology, BTO_0000478)
